# ZNF32-AS1

Organism: Homo sapiens
Source: Enrichr library lncHUB lncRNA Co-Expression
Set type: genes whose expression correlates most with the named gene across public RNA-seq samples
Resource: https://amp.pharm.mssm.edu/lnchub/

Genes (100):
- ALKBH7 (alkB homolog 7, RNA demethylase)
- ARL6IP4 (ARF like GTPase 6 interacting protein 4)
- ATP5F1D (ATP synthase F1 subunit delta)
- ATP5ME (ATP synthase membrane subunit e)
- ATP5MJ (ATP synthase membrane subunit j)
- ATP5MK (ATP synthase membrane subunit k)
- AURKAIP1 (aurora kinase A interacting protein 1)
- BACC1 (BPTF associated chromatin complex component 1)
- BAD (BCL2 associated agonist of cell death)
- BCL7C (BAF chromatin remodeling complex subunit BCL7C)
- BLOC1S1 (biogenesis of lysosomal organelles complex 1 subunit 1)
- BRICD5 (BRICHOS domain containing 5)
- C11orf98 (chromosome 11 open reading frame 98)
- C12orf57 (chromosome 12 open reading frame 57)
- C1orf50 (chromosome 1 open reading frame 50)
- CCDC12 (coiled-coil domain containing 12)
- CCDC142 (coiled-coil domain containing 142)
- CCDC167 (coiled-coil domain containing 167)
- CCDC73 (coiled-coil domain containing 73)
- CHCHD1 (coiled-coil-helix-coiled-coil-helix domain containing 1)
- CHCHD5 (coiled-coil-helix-coiled-coil-helix domain containing 5)
- COMMD6 (COMM domain containing 6)
- COPS9 (COP9 signalosome subunit 9)
- DNLZ (DNL-type zinc finger)
- DPM3 (dolichyl-phosphate mannosyltransferase subunit 3, regulatory)
- EDF1 (endothelial differentiation related factor 1)
- ELOB (elongin B)
- EMC9 (ER membrane protein complex subunit 9)
- FAM174C (family with sequence similarity 174 member C)
- FBXL15 (F-box and leucine rich repeat protein 15)
- FDX2 (ferredoxin 2)
- FKBP2 (FKBP prolyl isomerase 2)
- FSCN3 (fascin actin-bundling protein 3)
- GADD45GIP1 (GADD45G interacting protein 1)
- INAFM1 (InaF motif containing 1)
- KRTCAP2 (keratinocyte associated protein 2)
- LAMTOR2 (late endosomal/lysosomal adaptor, MAPK and MTOR activator 2)
- LAMTOR4 (late endosomal/lysosomal adaptor, MAPK and MTOR activator 4)
- LBHD1 (LBH domain containing 1)
- LENG1 (leukocyte receptor cluster member 1)
- LSMEM2 (leucine rich single-pass membrane protein 2)
- MDP1 (magnesium dependent phosphatase 1)
- METTL26 (methyltransferase like 26)
- MICOS13 (mitochondrial contact site and cristae organizing system subunit 13)
- MRPL27 (mitochondrial ribosomal protein L27)
- MRPL28 (mitochondrial ribosomal protein L28)
- MRPL52 (mitochondrial ribosomal protein L52)
- MRPL53 (mitochondrial ribosomal protein L53)
- MRPL54 (mitochondrial ribosomal protein L54)
- MRPL55 (mitochondrial ribosomal protein L55)
- MYL5 (myosin light chain 5)
- MZT2A (mitotic spindle organizing protein 2A)
- MZT2B (mitotic spindle organizing protein 2B)
- NAA38 (N-alpha-acetyltransferase 38, NatC auxiliary subunit)
- NDUFA11 (NADH:ubiquinone oxidoreductase subunit A11)
- NDUFA13 (NADH:ubiquinone oxidoreductase subunit A13)
- NDUFA2 (NADH:ubiquinone oxidoreductase subunit A2)
- NDUFA3 (NADH:ubiquinone oxidoreductase subunit A3)
- NDUFAF8 (NADH:ubiquinone oxidoreductase complex assembly factor 8)
- NDUFB1 (NADH:ubiquinone oxidoreductase subunit B1)
- NDUFB10 (NADH:ubiquinone oxidoreductase subunit B10)
- NDUFB11 (NADH:ubiquinone oxidoreductase subunit B11)
- NDUFB7 (NADH:ubiquinone oxidoreductase subunit B7)
- NDUFS8 (NADH:ubiquinone oxidoreductase core subunit S8)
- NENF (neudesin neurotrophic factor)
- NR2C2AP (nuclear receptor 2C2 associated protein)
- NSMCE1 (NSE1 component of SMC5/6 complex)
- PAM16 (presequence translocase associated motor 16)
- PAXX (PAXX non-homologous end joining factor)
- PET100 (PET100 cytochrome c oxidase chaperone)
- PNKP (polynucleotide kinase 3'-phosphatase)
- POLR2J (RNA polymerase II subunit J)
- RAD9A (RAD9 checkpoint clamp component A)
- RFXANK (regulatory factor X associated ankyrin containing protein)
- RNASEH2C (ribonuclease H2 subunit C)
- RNF181 (ring finger protein 181)
- RNF25 (ring finger protein 25)
- ROMO1 (reactive oxygen species modulator 1)
- RPL27A (ribosomal protein L27a)
- RPL36 (ribosomal protein L36)
- RPP21 (ribonuclease P subunit p21)
- SCAND1 (SCAN domain containing 1)
- SDHAF1 (succinate dehydrogenase complex assembly factor 1)
- SMIM26 (small integral membrane protein 26)
- SNRNP35 (small nuclear ribonucleoprotein U11/U12 subunit 35)
- SURF2 (surfeit 2)
- TFPT (TCF3 fusion partner)
- TMEM219 (transmembrane protein 219)
- TMEM256 (transmembrane protein 256)
- TRIR (telomerase RNA component interacting RNase)
- TZMP1 (transition zone microprotein 1)
- UBL5 (ubiquitin like 5)
- UQCC3 (ubiquinol-cytochrome c reductase complex assembly factor 3)
- USE1 (unconventional SNARE in the ER 1)
- YBEY (ybeY metalloendoribonuclease)
- ZNF32 (zinc finger protein 32)
- ZNF593 (zinc finger protein 593)
- ZNF688 (zinc finger protein 688)
- ZNHIT1 (zinc finger HIT-type containing 1)
- ZNHIT2 (zinc finger HIT-type containing 2)
